Organism: Gallus gallus
Source: Gene Ontology annotations
Aspect: cellular component
Evidence codes: IBA biological aspect of ancestor; IEA electronic annotation; ISS sequence or structural similarity

Genes annotated directly (7):
- ABRAXAS1 (abraxas 1, BRCA1 A complex subunit): part of, IEA; ISS
- BABAM1 (BRISC and BRCA1 A complex member 1): part of, IEA
- BARD1 (BRCA1 associated RING domain 1): part of, IEA
- BRCA1 (BRCA1 DNA repair associated): part of, IBA; IEA
- BRCC3 (BRCA1/BRCA2-containing complex subunit 3): part of, IEA; IBA
- BRE (brain and reproductive organ-expressed (TNFRSF1A modulator)): part of, IEA; IBA; ISS
- UIMC1 (ubiquitin interaction motif containing 1): part of, IEA; IBA

GO term: BRCA1-A complex
A protein complex that contains the BRCA1-BARD1 heterodimer, RAP80/UIMC1, BRCC3/BRCC36, BRE/BRCC45, FAM175A/CCDC98/Abraxas and MERIT40/NBA1, and specifically recognizes and binds K63-linked polyubiquitin chains present on histone H2A and H2AX at DNA damage sites.
Identifier: GO:0070531
Parent terms: is a nuclear protein-containing complex
